HP_ABNORMAL_CONJUNCTIVA_MORPHOLOGY
Homo sapiens, MSigDB 2026.2.Hs, Human Phenotype Ontology

Abnormal conjunctiva morphology. An abnormality of the conjunctiva. [https://orcid.org/0000-0002-0736-9199]

Exact source: HP:0000502

Members (199):
AAAS AARS1 ABCA12 ACVRL1 AEBP1 AIRE AKT1 ALDH3A2 ALOX12B ALOXE3 ANO10 AP1B1 AP1G1 APOA1 ASAH1 ASPH ASPRV1 ATM ATP2A2 BLNK BTD BTK BTNL2 C4A CACHD1
CARS1 CCR1 CD19 CD79A CD79B COL17A1 COL7A1 CR2 CTSA CYP4F22 DACT1 DBR1 DDB2 DKC1 DNASE1L3 DNMT3B DST DUX4 DUX4L1 ENG ERAP1 ERCC1 ERCC2 ERCC3 ERCC4
ERCC5 ERCC6 ERCC8 FAS FBN1 FERMT1 FGF10 FGFR1 FGFR2 FGFR3 FH FOXC1 FOXC2 FRG1 FUCA1 GALNT3 GATA1 GBA1 GDF2 GJB2 GJB6 GLA GMPPA GNAQ GNAS
GSN GTF2E2 GTF2H5 HGD HLA-B HLA-DRB1 HLCS HMOX1 HPD IARS2 ICOS IFNGR1 IGHM IGLL1 IGSF3 IKZF1 IL10 IL12A IL12A-AS1 IL23R IRF4 KAT6A KLRC4 KRAS KRT1
KRT10 KRT14 KRT4 LAMA3 LBR LIG1 LIPN LRBA LRP1 LRRC8A LYN LYZ MAB21L1 MANBA MAPT MASP1 MBTPS2 MED16 MEFV MPLKIP MTTP NAGA NBN NIPAL4 NLRP1
NLRP3 NOD2 PAX1 PAX6 PCNA PDGFRB PEX6 PIEZO1 PIGA PIK3CD PIK3R1 PITX2 PKHD1 PLCB4 PLG POLH PSMB4 PSMB8 PTCRA PTEN PTPN22 RAG1 RAG2 RECQL RNF113A
RNF125 RNF168 SALL1 SAMD9 SASH1 SAT1 SCARB2 SCN9A SDR9C7 SETX SF3B2 SHMT2 SLC39A4 SLCO1B1 SLCO1B3 SMAD4 SMCHD1 SPI1 SPINK5 SREBF1 STAT4 STX11 STX16 SULT2B1 TACSTD2
TARS1 TBK1 TCF3 TFRC TGM1 TKT TLR4 TMEM63B TNFRSF13B TNFRSF13C TNFRSF1A TP63 TRAPPC11 TRIM44 UBAC2 UBR1 UROD UROS USB1 VPS33A WAS XPA XPC ZFX
